Gene set: Regulation of DNA Metabolic Process (GO:0051052)
Species: Homo sapiens
Database: Enrichr library GO Biological Process 2026
Set type: genes annotated to a Gene Ontology biological process
Resource: http://www.geneontology.org/

Genes (123):
- ABRAXAS1 (abraxas 1, BRCA1 A complex subunit)
- ACTL6A (actin like 6A)
- ACTR5 (actin related protein 5)
- ACTR8 (actin related protein 8)
- ACVRL1 (activin A receptor like type 1)
- ANKRD17 (ankyrin repeat domain 17)
- APLF (aprataxin and PNKP like factor)
- APTX (aprataxin)
- ATXN7 (ataxin 7)
- ATXN7L3 (ataxin 7 like 3)
- BABAM1 (BRISC and BRCA1 A complex member 1)
- BABAM2 (BRISC and BRCA1 A complex member 2)
- BARD1 (BRCA1 associated RING domain 1)
- BAZ1A (bromodomain adjacent to zinc finger domain 1A)
- BKGD (beta-keto-L-gulonate decarboxylase)
- BRCA1 (BRCA1 DNA repair associated)
- BRCC3 (BRCA1/BRCA2-containing complex subunit 3)
- CCNA2 (cyclin A2)
- CDK9 (cyclin dependent kinase 9)
- CHRAC1 (chromatin accessibility complex subunit 1)
- DSCC1 (DNA replication and sister chromatid cohesion 1)
- EHMT2 (euchromatic histone lysine methyltransferase 2)
- EID3 (EP300 interacting inhibitor of differentiation 3)
- ENY2 (ENY2 transcription and export complex 2 subunit)
- ESCO1 (establishment of sister chromatid cohesion N-acetyltransferase 1)
- ESCO2 (establishment of sister chromatid cohesion N-acetyltransferase 2)
- FBXO5 (F-box protein 5)
- GMNN (geminin DNA replication inhibitor)
- HDAC8 (histone deacetylase 8)
- HELB (DNA helicase B)
- IL7R (interleukin 7 receptor)
- ING4 (inhibitor of growth family member 4)
- ING5 (inhibitor of growth family member 5)
- INO80 (INO80 complex ATPase subunit)
- INO80B (INO80 complex subunit B)
- INO80C (INO80 complex subunit C)
- INO80D (INO80 complex subunit D)
- INO80E (INO80 complex subunit E)
- JADE1 (jade family PHD finger 1)
- JADE2 (jade family PHD finger 2)
- JADE3 (jade family PHD finger 3)
- KAT2A (lysine acetyltransferase 2A)
- KAT2B (lysine acetyltransferase 2B)
- KAT7 (lysine acetyltransferase 7)
- KPNA1 (karyopherin subunit alpha 1)
- KPNA2 (karyopherin subunit alpha 2)
- LIG3 (DNA ligase 3)
- LMNA (lamin A/C)
- MCRS1 (microspherule protein 1)
- MEAF6 (MYST/Esa1 associated factor 6)
- MYC (MYC proto-oncogene, bHLH transcription factor)
- NFRKB (nuclear factor related to kappaB binding protein)
- NSMCE1 (NSE1 component of SMC5/6 complex)
- NSMCE2 (NSE2 SUMO ligase component of SMC5/6 complex)
- NSMCE3 (NSE3 component of SMC5/6 complex)
- NSMCE4A (NSE4A component of SMC5/6 complex)
- NUCKS1 (nuclear casein kinase and cyclin dependent kinase substrate 1)
- OBI1 (ORC ubiquitin ligase 1)
- ORC3 (origin recognition complex subunit 3)
- ORC5 (origin recognition complex subunit 5)
- PARG (poly(ADP-ribose) glycohydrolase)
- PDGFA (platelet derived growth factor subunit A)
- PNKP (polynucleotide kinase 3'-phosphatase)
- POLB (DNA polymerase beta)
- POLE3 (DNA polymerase epsilon 3, accessory subunit)
- POLH (DNA polymerase eta)
- RADX (RPA1 related single stranded DNA binding protein, X-linked)
- RBBP6 (RB binding protein 6, ubiquitin ligase)
- RUVBL1 (RuvB like AAA ATPase 1)
- RUVBL2 (RuvB like AAA ATPase 2)
- SF3B3 (splicing factor 3b subunit 3)
- SF3B5 (splicing factor 3b subunit 5)
- SGF29 (SAGA complex associated factor 29)
- SIRT7 (sirtuin 7)
- SLF1 (SMC5/6 complex localization factor 1)
- SLF2 (SMC5/6 complex localization factor 2)
- SMARCA5 (SNF2 related chromatin remodeling ATPase 5)
- SMARCAD1 (SNF2 related chromatin remodeling ATPase with DExD box 1)
- SMC3 (structural maintenance of chromosomes 3)
- SMC5 (structural maintenance of chromosomes 5)
- SMC6 (structural maintenance of chromosomes 6)
- SMG1 (SMG1 nonsense mediated mRNA decay associated PI3K related kinase)
- SMG5 (SMG5 nonsense mediated mRNA decay factor)
- SMG6 (SMG6 nonsense mediated mRNA decay factor)
- STOX1 (storkhead box 1)
- SUB1 (SUB1 regulator of transcription)
- SUPT20H (SPT20 homolog, SAGA complex component)
- SUPT3H (SPT3 homolog, SAGA and STAGA complex component)
- SUPT7L (SPT7 like, STAGA complex subunit gamma)
- TADA1 (transcriptional adaptor 1)
- TADA2B (transcriptional adaptor 2B)
- TADA3 (transcriptional adaptor 3)
- TAF10 (TATA-box binding protein associated factor 10)
- TAF12 (TATA-box binding protein associated factor 12)
- TAF2 (TATA-box binding protein associated factor 2)
- TAF4 (TATA-box binding protein associated factor 4)
- TAF5 (TATA-box binding protein associated factor 5)
- TAF5L (TATA-box binding protein associated factor 5 like)
- TAF6 (TATA-box binding protein associated factor 6)
- TAF6L (TATA-box binding protein associated factor 6 like)
- TAF7 (TATA-box binding protein associated factor 7)
- TAF9 (TATA-box binding protein associated factor 9)
- TDP1 (tyrosyl-DNA phosphodiesterase 1)
- TERF2 (telomeric repeat binding factor 2)
- TERF2IP (TERF2 interacting protein)
- TFPT (TCF3 fusion partner)
- TOM1L1 (target of myb1 like 1 membrane trafficking protein)
- TRRAP (transformation/transcription domain associated protein)
- UBE2N (ubiquitin conjugating enzyme E2 N)
- UBE2V1 (ubiquitin conjugating enzyme E2 V1)
- UBE2V2 (ubiquitin conjugating enzyme E2 V2)
- UCHL5 (ubiquitin C-terminal hydrolase L5)
- UIMC1 (ubiquitin interaction motif containing 1)
- UPF1 (UPF1 RNA helicase and ATPase)
- USP1 (ubiquitin specific peptidase 1)
- USP22 (ubiquitin specific peptidase 22)
- USP37 (ubiquitin specific peptidase 37)
- XRCC1 (X-ray repair cross complementing 1)
- XRCC5 (X-ray repair cross complementing 5)
- YLPM1 (YLP motif containing 1)
- YY1 (YY1 transcription factor)
- ZBTB38 (zinc finger and BTB domain containing 38)
- ZNF365 (zinc finger protein 365)
